Organism: Caenorhabditis elegans
Source: WormEnrichr library GO Biological Process GeneRIF
Set type: genes linked to the term through PubMed papers that mention both

Genes (29):
- alx-1 (Apoptosis-linked gene 2-interacting protein X 1)
- amph-1 (Amphiphysin)
- arx-7 (Actin-related protein 2/3 complex subunit 5)
- atg-9 (Autophagy-related protein 9)
- ccm-3 (Programmed cell death protein 10 homolog)
- ced-10 (Ras-related protein ced-10)
- cnb-1 (EF-hand domain-containing protein;Protein phosphatase 2B regulatory subunit cnb-1)
- cnt-1 (ANK_REP_REGION domain-containing protein;Arf-GAP with coiled-coil, ANK repeat and PH domain-containing protein 2;Truncated cnt-1)
- dab-1 (PID domain-containing protein)
- dnpp-1 (Aspartyl aminopeptidase)
- dpy-23 (AP-2 complex subunit mu)
- ehbp-1 (EH domain-binding protein 1)
- itsn-1 (Intersectin-1;SH3 domain-containing protein)
- maa-1 (ACB domain-containing protein)
- num-1 (Numb-related protein 1;PID domain-containing protein)
- rab-10 (Ras-related protein Rab-10)
- rab-11.1 (Ras-related protein rab-11.1)
- rab-35 (Ras-related protein Rab-35)
- rab-5 (small monomeric GTPase)
- rab-7 (Ras-related protein Rab-7a)
- rbg-3 (Rab-GAP TBC domain-containing protein)
- rei-1 (Guanine nucleotide exchange factor rei-1)
- rme-1 (Dynamin-type G domain-containing protein)
- sec-10 (Exocyst complex component 5)
- tat-1 (Phospholipid-transporting ATPase tat-1)
- tbc-2 (PH domain-containing protein)
- tub-1 (Tubby protein homolog 1)
- unc-41 (Putative stoned B-like protein)
- vab-1 (Ephrin receptor 1)

Set: endocytic recycling (GO:0032456)
